trunk mesoderm (part 3 of 3)
Drosophila melanogaster, Alliance of Genome Resources curated wild-type expression

Region of mesoderm of that forms a layer interior to the ectoderm of the germ band (Campos-Ortega and Hartenstein, 1997). Following its invagination during ventral furrow formation in stages 6 and 7, it remains a coherent structure with no morphologically apparent subdivisions, apart from transient metamery during stage 9, until stage 11 (Campos-Ortega and Hartenstein, 1997). Its cells divide following invagination and it loses its epithelial integrity, forming a monolayer of cuboidal cells by stage 9 (Campos-Ortega and Hartenstein, 1997). A further division happens during stage 10 leading to two distinct layers by stage 11 (Campos-Ortega and Hartenstein, 1997).

Identifier: FBbt:00000128
Synonyms: mesoderm of the germ layer
Parent terms: is a developing embryonic structure; is a primordium; part of germ band; part of mesoderm
Child terms with annotated genes: somatic trunk mesoderm (75); visceral trunk mesoderm (132); cardiogenic mesoderm (71)

Genes expressed here, continued:
- Desat1: (embryonic stage 11, RNA in situ); (embryonic stage 9, RNA in situ); 4 more
- U3-55K (U3 small nuclear riboprotein factor 55K): (embryonic stage 8, RNA in situ); (embryonic stage 11, RNA in situ); 4 more
- CG1233 (uncharacterized protein): (embryonic stage 10, RNA in situ); (embryonic stage 7, RNA in situ); 2 more
- Cf2: (embryonic stage 11, RNA in situ); (embryonic stage 12, RNA in situ)
- Set: (embryonic stage 9, RNA in situ); (embryonic stage 10, RNA in situ)
- Gart: (embryonic stage 9, RNA in situ); (embryonic stage 10, RNA in situ); 2 more
- tara: (embryonic stage 8, RNA in situ); (embryonic stage 11, RNA in situ); 4 more
- Prosalpha4: (embryonic stage 12, RNA in situ); (embryonic stage 11, RNA in situ); 4 more
- msl-1: (embryonic stage 10, RNA in situ); (embryonic stage 9, RNA in situ)
- zfh1: (embryonic stage 12, RNA in situ); (embryonic stage 7, RNA in situ); 5 more
- miple1: (embryonic stage 11, RNA in situ); (embryonic stage 12, RNA in situ)
- Btk: (embryonic stage 12, RNA in situ); (embryonic stage 7, RNA in situ); 4 more
- CG8960: (embryonic stage 9, RNA in situ); (embryonic stage 10, RNA in situ); 2 more
- egl: (embryonic stage 9, RNA in situ); (embryonic stage 10, RNA in situ)
- ras: (embryonic stage 8, RNA in situ); (embryonic stage 10, RNA in situ); 2 more
- Rga: (embryonic stage 11, RNA in situ); (embryonic stage 10, RNA in situ); 2 more
- Nup93-2: (embryonic stage 9, RNA in situ); (embryonic stage 7, RNA in situ); 4 more
- CG32276: (embryonic stage 10, RNA in situ); (embryonic stage 12, RNA in situ); 2 more
- emb: (embryonic stage 7, RNA in situ); (embryonic stage 11, RNA in situ); 4 more
- LysRS: (embryonic stage 12, RNA in situ); (embryonic stage 9, RNA in situ); 2 more
- Dp1: (embryonic stage 7, RNA in situ); (embryonic stage 12, RNA in situ); 2 more
- PIG-B (Phosphatidylinositol glycan anchor biosynthesis class B): (embryonic stage 9, RNA in situ); (embryonic stage 10, RNA in situ); 4 more
- CG9346: (embryonic stage 7, RNA in situ); (embryonic stage 10, RNA in situ); 2 more
- Act87E: (embryonic stage 11, RNA in situ); (embryonic stage 7, RNA in situ); 2 more
- ATPsynD: (embryonic stage 12, RNA in situ); (embryonic stage 11, RNA in situ)
- CG8289: (embryonic stage 10, RNA in situ); (embryonic stage 12, RNA in situ); 2 more
- brk (brinker): (embryonic stage 8, RNA in situ); (embryonic stage 7, RNA in situ); 2 more
- mRpL43: (embryonic stage 12, RNA in situ); (embryonic stage 11, RNA in situ)
- bou: (embryonic stage 8, RNA in situ); (embryonic stage 7, RNA in situ); 2 more
- PhKgamma: (embryonic stage 11, RNA in situ); (embryonic stage 12, RNA in situ)
- CG42507: (embryonic stage 12, RNA in situ); (embryonic stage 11, RNA in situ)
- RFeSP: (embryonic stage 8, RNA in situ); (embryonic stage 9, RNA in situ); 4 more
- Aatf: (embryonic stage 10, RNA in situ); (embryonic stage 11, RNA in situ); 4 more
- CG10565: (embryonic stage 11, RNA in situ); (embryonic stage 9, RNA in situ); 2 more
- kri: (embryonic stage 8, RNA in situ); (embryonic stage 12, RNA in situ); 4 more
- net: (embryonic stage 7, RNA in situ); (embryonic stage 12, RNA in situ); 4 more
- dock: (embryonic stage 12, RNA in situ); (embryonic stage 10, RNA in situ); 2 more
- TBPH (TAR DNA-binding protein-43 homolog): (embryonic stage 11, RNA in situ); (embryonic stage 12, RNA in situ)
- Grip: (embryonic stage 8, RNA in situ); (embryonic stage 7, RNA in situ); 2 more
- CG32857: (embryonic stage 11, RNA in situ); (embryonic stage 12, RNA in situ)
- mRpS26 (mitochondrial ribosomal protein S26): (embryonic stage 11, RNA in situ); (embryonic stage 7, RNA in situ); 4 more
- NetB: (embryonic stage 8, RNA in situ); (embryonic stage 10, RNA in situ); 2 more
- Etl1: (embryonic stage 8, RNA in situ); (embryonic stage 9, RNA in situ); 2 more
- CG12744: (embryonic stage 12, RNA in situ); (embryonic stage 11, RNA in situ); 2 more
- CG2246: (embryonic stage 10, RNA in situ); (embryonic stage 9, RNA in situ); 2 more
- CG7215: (embryonic stage 7, RNA in situ); (embryonic stage 9, RNA in situ); 4 more
- cl: (embryonic stage 8, RNA in situ); (embryonic stage 7, RNA in situ); 2 more
- Hr78: (embryonic stage 11, RNA in situ); (embryonic stage 12, RNA in situ)
- mRpL23: (embryonic stage 11, RNA in situ); (embryonic stage 12, RNA in situ)
- CG11902: (embryonic stage 9, RNA in situ); (embryonic stage 10, RNA in situ); 2 more
- tkv: (embryonic stage 12, RNA in situ); (embryonic stage 9, RNA in situ); 4 more
- nudC (nudC): (embryonic stage 12, RNA in situ); (embryonic stage 11, RNA in situ)
- Nrt: (embryonic stage 8, RNA in situ); (embryonic stage 7, RNA in situ)
- CG7182: (embryonic stage 11, RNA in situ); (embryonic stage 10, RNA in situ); 4 more
- zip: (embryonic stage 9, RNA in situ); (embryonic stage 10, RNA in situ); 4 more
- Uqcc1: (embryonic stage 10, RNA in situ); (embryonic stage 12, RNA in situ); 2 more
- aurB: (embryonic stage 10, RNA in situ); (embryonic stage 9, RNA in situ); 2 more
- Sec61beta (Sec61 beta subunit): (embryonic stage 12, RNA in situ); (embryonic stage 11, RNA in situ)
- Ldh: (embryonic stage 12, RNA in situ); (embryonic stage 11, RNA in situ)
- CG12576 (uncharacterized protein): (embryonic stage 9, RNA in situ); (embryonic stage 12, RNA in situ); 2 more
- oaf: (embryonic stage 8, RNA in situ); (embryonic stage 7, RNA in situ); 2 more
- Mcm3: (embryonic stage 8, RNA in situ); (embryonic stage 7, RNA in situ)
- sna: (embryonic stage 7, RNA in situ); (embryonic stage 8, RNA in situ)
- ND-75: (embryonic stage 11, RNA in situ); (embryonic stage 12, RNA in situ)
- Prosalpha5: (embryonic stage 7, RNA in situ); (embryonic stage 8, RNA in situ)
- CCT8: (embryonic stage 12, RNA in situ); (embryonic stage 10, RNA in situ); 2 more
- srp: (embryonic stage 9, RNA in situ); (embryonic stage 8, RNA in situ); 2 more
- Glos: (embryonic stage 10, RNA in situ); (embryonic stage 8, RNA in situ); 2 more
- Nhe2: (embryonic stage 10, RNA in situ); (embryonic stage 11, RNA in situ); 4 more
- CG4951 (uncharacterized protein): (embryonic stage 7, RNA in situ); (embryonic stage 9, RNA in situ); 2 more
- CG9123: (embryonic stage 7, RNA in situ); (embryonic stage 9, RNA in situ); 2 more
- Elp3: (embryonic stage 10, RNA in situ); (embryonic stage 7, RNA in situ); 4 more
- RabGGTb: (embryonic stage 8, RNA in situ); (embryonic stage 9, RNA in situ); 2 more
- betaTub85D: (embryonic stage 11, RNA in situ); (embryonic stage 12, RNA in situ)
- Meics: (embryonic stage 12, RNA in situ); (embryonic stage 11, RNA in situ)
- Cnep1r2: (embryonic stage 9, RNA in situ); (embryonic stage 8, RNA in situ); 2 more
- Indy: (embryonic stage 11, RNA in situ); (embryonic stage 12, RNA in situ)
- mRpL40: (embryonic stage 11, RNA in situ); (embryonic stage 12, RNA in situ)
- Unc-115b: (embryonic stage 11, RNA in situ); (embryonic stage 12, RNA in situ)
- Trm1: (embryonic stage 11, RNA in situ); (embryonic stage 12, RNA in situ)
- alphaTub67C: (embryonic stage 9, RNA in situ); (embryonic stage 11, RNA in situ); 2 more
- Ibf2: (embryonic stage 8, RNA in situ); (embryonic stage 7, RNA in situ); 2 more
- CG8745: (embryonic stage 12, RNA in situ); (embryonic stage 9, RNA in situ); 4 more
- CCT4: (embryonic stage 9, RNA in situ); (embryonic stage 11, RNA in situ); 2 more
- Rrp5: (embryonic stage 12, RNA in situ); (embryonic stage 11, RNA in situ)
- Wdr33: (embryonic stage 9, RNA in situ); (embryonic stage 12, RNA in situ); 4 more
- mRpS31: (embryonic stage 12, RNA in situ); (embryonic stage 11, RNA in situ)
- Idgf4: (embryonic stage 9, RNA in situ); (embryonic stage 10, RNA in situ); 2 more
- Cyp310a1: (embryonic stage 9, RNA in situ); (embryonic stage 7, RNA in situ); 2 more
- aos: (embryonic stage 9, RNA in situ); (embryonic stage 8, RNA in situ); 4 more
- Atg1 (Autophagy-related 1): (embryonic stage 9, RNA in situ); (embryonic stage 12, RNA in situ); 2 more
- Fbxl7: (embryonic stage 10, RNA in situ); (embryonic stage 11, RNA in situ); 4 more
- zf30C: (embryonic stage 11, RNA in situ); (embryonic stage 12, RNA in situ); 2 more
- Muted: (embryonic stage 8, RNA in situ); (embryonic stage 10, RNA in situ); 4 more
- Cpsf73: (embryonic stage 9, RNA in situ); (embryonic stage 7, RNA in situ); 2 more
- Septin2: (embryonic stage 10, RNA in situ); (embryonic stage 7, RNA in situ); 4 more
- CG8728: (embryonic stage 11, RNA in situ); (embryonic stage 12, RNA in situ)
- bys: (embryonic stage 9, RNA in situ); (embryonic stage 12, RNA in situ); 4 more
- AlkB: (embryonic stage 8, RNA in situ); (embryonic stage 7, RNA in situ)
- pont: (embryonic stage 7, RNA in situ); (embryonic stage 11, RNA in situ) PMID:11080158; 8 more
- bru2: (embryonic stage 8, RNA in situ); (embryonic stage 7, RNA in situ)
- Src64B (Src oncogene at 64B): (embryonic stage 11, RNA in situ); (embryonic stage 12, RNA in situ)
- ATPsynO: (embryonic stage 12, RNA in situ); (embryonic stage 9, RNA in situ); 2 more
- CG6769: (embryonic stage 12, RNA in situ); (embryonic stage 8, RNA in situ); 4 more
- Naa35: (embryonic stage 11, RNA in situ); (embryonic stage 12, RNA in situ)
- neur: (embryonic stage 7, RNA in situ); (embryonic stage 8, RNA in situ)
- mad2: (embryonic stage 7, RNA in situ); (embryonic stage 8, RNA in situ); 2 more
- KrT95D: (embryonic stage 12, RNA in situ); (embryonic stage 11, RNA in situ)
- CG8818: (embryonic stage 11, RNA in situ); (embryonic stage 12, RNA in situ)
- CG13005: (embryonic stage 12, RNA in situ); (embryonic stage 10, RNA in situ); 4 more
- RanGAP: (embryonic stage 7, RNA in situ); (embryonic stage 8, RNA in situ); 2 more
- CG4820 (uncharacterized protein): (embryonic stage 9, RNA in situ); (embryonic stage 10, RNA in situ)
- Mhcl: (embryonic stage 8, RNA in situ); (embryonic stage 11, RNA in situ); 2 more
- CG8788: (embryonic stage 12, RNA in situ); (embryonic stage 11, RNA in situ); 4 more
- Dyrk2: (embryonic stage 9, RNA in situ); (embryonic stage 12, RNA in situ); 2 more
- Fib: (embryonic stage 9, RNA in situ); (embryonic stage 10, RNA in situ)
- CG8064: (embryonic stage 12, RNA in situ); (embryonic stage 11, RNA in situ)
- eIF3e: (embryonic stage 7, RNA in situ); (embryonic stage 9, RNA in situ); 4 more
- TfIIB: (embryonic stage 11, RNA in situ); (embryonic stage 12, RNA in situ)
- Slh: (embryonic stage 9, RNA in situ); (embryonic stage 11, RNA in situ); 4 more
- wmd: (embryonic stage 11, RNA in situ); (embryonic stage 12, RNA in situ)
- Dlip3: (embryonic stage 8, RNA in situ); (embryonic stage 7, RNA in situ)
- bora: (embryonic stage 10, RNA in situ); (embryonic stage 7, RNA in situ); 2 more
- Rpn8: (embryonic stage 10, RNA in situ); (embryonic stage 9, RNA in situ); 4 more
- botv: (embryonic stage 10, RNA in situ); (embryonic stage 8, RNA in situ); 2 more
- Ran: (embryonic stage 10, RNA in situ); (embryonic stage 9, RNA in situ); 2 more
- Non3: (embryonic stage 11, RNA in situ); (embryonic stage 8, RNA in situ); 4 more
- M1BP: (embryonic stage 7, RNA in situ); (embryonic stage 9, RNA in situ); 2 more
- CG1663: (embryonic stage 11, RNA in situ); (embryonic stage 12, RNA in situ)
- ND-ASHI: (embryonic stage 8, RNA in situ); (embryonic stage 9, RNA in situ); 2 more
- Poc1: (embryonic stage 8, RNA in situ); (embryonic stage 9, RNA in situ); 2 more
- ATPsynC: (embryonic stage 10, RNA in situ); (embryonic stage 9, RNA in situ)
- Traf4: (embryonic stage 10, RNA in situ); (embryonic stage 9, RNA in situ); 2 more
- RpS12: (embryonic stage 10, RNA in situ); (embryonic stage 12, RNA in situ); 4 more
- Trl: (embryonic stage 11, RNA in situ); (embryonic stage 12, RNA in situ)
- Vps24: (embryonic stage 12, RNA in situ); (embryonic stage 11, RNA in situ)
- ND-30: (embryonic stage 12, RNA in situ); (embryonic stage 10, RNA in situ); 2 more
- CG7271: (embryonic stage 7, RNA in situ); (embryonic stage 8, RNA in situ)
- Ppa: (embryonic stage 12, RNA in situ); (embryonic stage 11, RNA in situ)
- CG8142: (embryonic stage 7, RNA in situ); (embryonic stage 10, RNA in situ); 2 more
- Ns2: (embryonic stage 11, RNA in situ); (embryonic stage 10, RNA in situ); 4 more
- Smn: (embryonic stage 9, RNA in situ); (embryonic stage 10, RNA in situ); 2 more
- Art3: (embryonic stage 12, RNA in situ); (embryonic stage 11, RNA in situ)
- CG5114: (embryonic stage 9, RNA in situ); (embryonic stage 10, RNA in situ); 2 more
- AsnRS-m: (embryonic stage 11, RNA in situ); (embryonic stage 10, RNA in situ); 2 more
- Noc2: (embryonic stage 12, RNA in situ); (embryonic stage 11, RNA in situ)
- ATPsyngamma: (embryonic stage 12, RNA in situ); (embryonic stage 11, RNA in situ)
- Set8: (embryonic stage 7, RNA in situ); (embryonic stage 9, RNA in situ); 2 more
- CG13784: (embryonic stage 7, RNA in situ); (embryonic stage 9, RNA in situ); 2 more
- sax: (embryonic stage 12, RNA in situ); (embryonic stage 11, RNA in situ)
- Cat: (embryonic stage 7, RNA in situ); (embryonic stage 12, RNA in situ); 4 more
- scra (scraps): (embryonic stage 10, RNA in situ); (embryonic stage 8, RNA in situ); 2 more
- Sce: (embryonic stage 7, RNA in situ); (embryonic stage 8, RNA in situ)
- p38b: (embryonic stage 11, RNA in situ); (embryonic stage 12, RNA in situ)
- CG9630: (embryonic stage 9, RNA in situ); (embryonic stage 11, RNA in situ); 2 more
- CG30349: (embryonic stage 9, RNA in situ); (embryonic stage 7, RNA in situ); 4 more
- org-1: (embryonic stage 12, RNA in situ); (embryonic stage 9, RNA in situ); 2 more
- mEFG1: (embryonic stage 11, RNA in situ); (embryonic stage 12, RNA in situ); 4 more
- UQCR-C1: (embryonic stage 12, RNA in situ); (embryonic stage 11, RNA in situ)
- CG11444 (uncharacterized protein): (embryonic stage 10, RNA in situ); (embryonic stage 8, RNA in situ); 4 more
- ATPsynF: (embryonic stage 12, RNA in situ); (embryonic stage 7, RNA in situ); 4 more
- Dhpr: (embryonic stage 11, RNA in situ); (embryonic stage 12, RNA in situ)
- CG14641: (embryonic stage 9, RNA in situ); (embryonic stage 8, RNA in situ); 2 more
- NKAIN: (embryonic stage 10, RNA in situ); (embryonic stage 9, RNA in situ)
- CG1598: (embryonic stage 11, RNA in situ); (embryonic stage 12, RNA in situ); 4 more
- Prat: (embryonic stage 11, RNA in situ); (embryonic stage 12, RNA in situ)
- emei: (embryonic stage 8, RNA in situ); (embryonic stage 9, RNA in situ); 2 more
- CG3198: (embryonic stage 10, RNA in situ); (embryonic stage 11, RNA in situ); 2 more
- mRpL22: (embryonic stage 11, RNA in situ); (embryonic stage 10, RNA in situ); 4 more
- pxb (pxb): (embryonic stage 8, RNA in situ); (embryonic stage 9, RNA in situ); 4 more
- row: (embryonic stage 11, RNA in situ); (embryonic stage 9, RNA in situ); 4 more
- CG7006: (embryonic stage 11, RNA in situ); (embryonic stage 12, RNA in situ)
- alpha-PheRS: (embryonic stage 11, RNA in situ); (embryonic stage 12, RNA in situ)
- pcs: (embryonic stage 10, RNA in situ); (embryonic stage 12, RNA in situ); 2 more
- emc: (embryonic stage 11, RNA in situ); (embryonic stage 7, RNA in situ); 4 more
- mRpS10: (embryonic stage 11, RNA in situ); (embryonic stage 12, RNA in situ)
- Pfrx: (embryonic stage 7, RNA in situ); (embryonic stage 10, RNA in situ); 2 more
- RnpS1 (RNA-binding protein S1): (embryonic stage 7, RNA in situ); (embryonic stage 12, RNA in situ); 4 more
- CG11658: (embryonic stage 12, RNA in situ); (embryonic stage 11, RNA in situ)
- CG11555 (uncharacterized protein): (embryonic stage 7, RNA in situ); (embryonic stage 8, RNA in situ); 4 more
- mRpL51: (embryonic stage 12, RNA in situ); (embryonic stage 9, RNA in situ); 4 more
- CG10602: (embryonic stage 8, RNA in situ); (embryonic stage 10, RNA in situ); 2 more
- for: (embryonic stage 10, RNA in situ); (embryonic stage 9, RNA in situ)
- kon: (embryonic stage 10, RNA in situ); (embryonic stage 9, RNA in situ); 2 more
- Serinc: (embryonic stage 10, RNA in situ); (embryonic stage 9, RNA in situ); 2 more
- Rs1: (embryonic stage 11, RNA in situ); (embryonic stage 12, RNA in situ)
- CG2656: (embryonic stage 12, RNA in situ); (embryonic stage 11, RNA in situ)
- Trm7-32: (embryonic stage 12, RNA in situ); (embryonic stage 11, RNA in situ); 2 more
- CG32066: (embryonic stage 10, RNA in situ); (embryonic stage 11, RNA in situ); 4 more
- Bap60 (Brahma associated protein 60kD): (embryonic stage 9, RNA in situ); (embryonic stage 7, RNA in situ); 2 more
- Rrp45 (Rrp45): (embryonic stage 11, RNA in situ); (embryonic stage 12, RNA in situ)
- l(2)37Cb: (embryonic stage 8, RNA in situ); (embryonic stage 10, RNA in situ); 2 more
- CG42788: (embryonic stage 9, RNA in situ); (embryonic stage 10, RNA in situ); 2 more
- trx: (embryonic stage 8, RNA in situ); (embryonic stage 9, RNA in situ); 2 more
- Tom40: (embryonic stage 10, RNA in situ); (embryonic stage 8, RNA in situ); 4 more
- vls: (embryonic stage 10, RNA in situ); (embryonic stage 9, RNA in situ); 2 more
- nxf2: (embryonic stage 11, RNA in situ); (embryonic stage 7, RNA in situ); 4 more
- CG9663: (embryonic stage 9, RNA in situ); (embryonic stage 12, RNA in situ); 4 more
- Zn72D: (embryonic stage 10, RNA in situ); (embryonic stage 9, RNA in situ)
- acj6: (embryonic stage 10, RNA in situ); (embryonic stage 9, RNA in situ)
- CG8353: (embryonic stage 11, RNA in situ); (embryonic stage 12, RNA in situ)
- NK7.1: (embryonic stage 12, RNA in situ); (embryonic stage 11, RNA in situ)
- Akt: (embryonic stage 7, RNA in situ); (embryonic stage 12, RNA in situ); 4 more
- Myc: (embryonic stage 9, RNA in situ); (embryonic stage 8, RNA in situ); 4 more
- sala: (embryonic stage 10, RNA in situ); (embryonic stage 8, RNA in situ); 2 more
- Mkk4: (embryonic stage 9, RNA in situ); (embryonic stage 10, RNA in situ); 2 more
- Sam-S: (embryonic stage 7, RNA in situ); (embryonic stage 9, RNA in situ); 4 more
- GstE11: (embryonic stage 11, RNA in situ); (embryonic stage 12, RNA in situ)
- bin: (embryonic stage 9, RNA in situ); (embryonic stage 10, RNA in situ); 2 more
- Mitofilin: (embryonic stage 11, RNA in situ); (embryonic stage 12, RNA in situ)
- Cyp1: (embryonic stage 11, RNA in situ); (embryonic stage 12, RNA in situ)
- Mat89Ba: (embryonic stage 12, RNA in situ); (embryonic stage 11, RNA in situ)
- IntS4: (embryonic stage 10, RNA in situ); (embryonic stage 9, RNA in situ)
- Rrp1: (embryonic stage 8, RNA in situ); (embryonic stage 9, RNA in situ); 2 more
- ps (pasilla): (embryonic stage 11, RNA in situ); (embryonic stage 12, RNA in situ)
- CG10903: (embryonic stage 8, RNA in situ); (embryonic stage 9, RNA in situ); 4 more
- Gdh: (embryonic stage 10, RNA in situ); (embryonic stage 12, RNA in situ); 2 more
- CG6937 (uncharacterized protein): (embryonic stage 10, RNA in situ); (embryonic stage 8, RNA in situ); 4 more
- Nasp: (embryonic stage 8, RNA in situ); (embryonic stage 9, RNA in situ); 2 more
- ND-39: (embryonic stage 10, RNA in situ); (embryonic stage 12, RNA in situ); 4 more
- TSG101: (embryonic stage 9, RNA in situ); (embryonic stage 10, RNA in situ)
- CG33158 (uncharacterized protein): (embryonic stage 12, RNA in situ); (embryonic stage 11, RNA in situ)
- mRpS7: (embryonic stage 10, RNA in situ); (embryonic stage 11, RNA in situ); 4 more
- Rca1: (embryonic stage 9, RNA in situ); (embryonic stage 10, RNA in situ)
- Ndae1: (embryonic stage 7, RNA in situ); (embryonic stage 8, RNA in situ)
- mor: (embryonic stage 10, RNA in situ); (embryonic stage 7, RNA in situ); 4 more
- msk: (embryonic stage 10, RNA in situ); (embryonic stage 11, RNA in situ); 4 more
- PNPase (Polynucleotide phosphorylase): (embryonic stage 10, RNA in situ); (embryonic stage 11, RNA in situ); 2 more
- CG14414: (embryonic stage 9, RNA in situ); (embryonic stage 10, RNA in situ)
- Nup54: (embryonic stage 7, RNA in situ); (embryonic stage 8, RNA in situ)
- Bdp1: (embryonic stage 10, RNA in situ); (embryonic stage 7, RNA in situ); 2 more
- CG34179: (embryonic stage 12, RNA in situ); (embryonic stage 11, RNA in situ)
- tsh: (embryonic stage 7, RNA in situ); (embryonic stage 8, RNA in situ)
- GCS2alpha: (embryonic stage 7, RNA in situ); (embryonic stage 8, RNA in situ); 2 more
- Nop10 (Nop10 ribonucleoprotein): (embryonic stage 11, RNA in situ); (embryonic stage 12, RNA in situ)
- CG14966: (embryonic stage 8, RNA in situ); (embryonic stage 7, RNA in situ); 4 more
- Mad1: (embryonic stage 9, RNA in situ); (embryonic stage 8, RNA in situ); 4 more
- ktub: (embryonic stage 8, RNA in situ); (embryonic stage 7, RNA in situ)
- Arf6: (embryonic stage 11, RNA in situ); (embryonic stage 12, RNA in situ)
- l(2)05714: (embryonic stage 12, RNA in situ); (embryonic stage 11, RNA in situ); 4 more
- Hacl: (embryonic stage 11, RNA in situ); (embryonic stage 10, RNA in situ); 2 more
- CG17781 (uncharacterized protein): (embryonic stage 9, RNA in situ); (embryonic stage 10, RNA in situ)
- Cortactin: (embryonic stage 11, RNA in situ); (embryonic stage 7, RNA in situ); 4 more
- Max: (embryonic stage 10, RNA in situ); (embryonic stage 9, RNA in situ)
- Zw10: (embryonic stage 10, RNA in situ); (embryonic stage 9, RNA in situ); 2 more
- REG: (embryonic stage 10, RNA in situ); (embryonic stage 8, RNA in situ); 4 more
- CG6695 (uncharacterized protein): (embryonic stage 10, RNA in situ); (embryonic stage 9, RNA in situ); 2 more
- CG32278: (embryonic stage 12, RNA in situ); (embryonic stage 11, RNA in situ)
- CG1582: (embryonic stage 12, RNA in situ); (embryonic stage 11, RNA in situ)
- AlaRS: (embryonic stage 11, RNA in situ); (embryonic stage 12, RNA in situ)
- l(2)k01209: (embryonic stage 10, RNA in situ); (embryonic stage 7, RNA in situ); 2 more
- CG9743: (embryonic stage 12, RNA in situ); (embryonic stage 11, RNA in situ)
- E(spl)m3-HLH: (embryonic stage 12, RNA in situ); (embryonic stage 11, RNA in situ)
- Six4: (embryonic stage 9, RNA in situ) PMID:16595131; (embryonic stage 10, in situ reporter) PMID:16595131; 2 more
- CR18166: (embryonic stage 10, RNA in situ); (embryonic stage 7, RNA in situ); 4 more
- eIF5 (eukaryotic translation initiation factor 5): (embryonic stage 12, RNA in situ); (embryonic stage 11, RNA in situ)
- Uba2: (embryonic stage 11, RNA in situ); (embryonic stage 12, RNA in situ)
- Tasp1: (embryonic stage 11, RNA in situ); (embryonic stage 12, RNA in situ); 4 more
- GEFmeso: (embryonic stage 9, RNA in situ); (embryonic stage 12, RNA in situ); 4 more
- AIMP2: (embryonic stage 10, RNA in situ); (embryonic stage 11, RNA in situ); 4 more
- odd: (embryonic stage 7, RNA in situ); (embryonic stage 10, RNA in situ); 2 more
- Pef: (embryonic stage 12, RNA in situ); (embryonic stage 9, RNA in situ); 4 more
- CG6345: (embryonic stage 9, RNA in situ); (embryonic stage 12, RNA in situ); 4 more
- P32: (embryonic stage 12, RNA in situ); (embryonic stage 11, RNA in situ)
- rau: (embryonic stage 8, RNA in situ); (embryonic stage 11, RNA in situ); 4 more
- Nopp140: (embryonic stage 10, RNA in situ); (embryonic stage 9, RNA in situ); 4 more
- put: (embryonic stage 9, RNA in situ); (embryonic stage 10, RNA in situ)
- Cyt-c1: (embryonic stage 11, RNA in situ); (embryonic stage 9, RNA in situ); 4 more
- Nak: (embryonic stage 8, RNA in situ); (embryonic stage 7, RNA in situ)
- Gfat2: (embryonic stage 7, RNA in situ); (embryonic stage 11, RNA in situ); 4 more
- CG11247: (embryonic stage 8, RNA in situ); (embryonic stage 11, RNA in situ); 4 more
- Gabat: (embryonic stage 7, RNA in situ); (embryonic stage 8, RNA in situ)
- CG3663: (embryonic stage 8, RNA in situ); (embryonic stage 9, RNA in situ); 2 more
- Rab8: (embryonic stage 12, RNA in situ); (embryonic stage 10, RNA in situ); 4 more
- CG4854: (embryonic stage 11, RNA in situ); (embryonic stage 10, RNA in situ); 4 more
- CG5808: (embryonic stage 7, RNA in situ); (embryonic stage 9, RNA in situ); 2 more
- CNBP: (embryonic stage 12, RNA in situ); (embryonic stage 11, RNA in situ)
- CG3036: (embryonic stage 8, RNA in situ); (embryonic stage 7, RNA in situ); 2 more
- COX4: (embryonic stage 10, RNA in situ); (embryonic stage 7, RNA in situ); 4 more
- Etfb: (embryonic stage 11, RNA in situ); (embryonic stage 12, RNA in situ)
- ND-51: (embryonic stage 12, RNA in situ); (embryonic stage 11, RNA in situ)
- CCT3: (embryonic stage 11, RNA in situ); (embryonic stage 12, RNA in situ)
- RhoGAP71E: (embryonic stage 8, RNA in situ); (embryonic stage 7, RNA in situ)
- CG13912: (embryonic stage 8, RNA in situ); (embryonic stage 7, RNA in situ)
- awd: (embryonic stage 9, RNA in situ); (embryonic stage 12, RNA in situ); 2 more
- Mms19: (embryonic stage 11, RNA in situ); (embryonic stage 12, RNA in situ)
- Gapdh1: (embryonic stage 9, RNA in situ); (embryonic stage 11, RNA in situ); 2 more
- RpS15Ab: (embryonic stage 12, RNA in situ); (embryonic stage 11, RNA in situ)
- SC35: (embryonic stage 9, RNA in situ); (embryonic stage 8, RNA in situ); 4 more
- CG44774: (embryonic stage 10, RNA in situ); (embryonic stage 9, RNA in situ)
- egg: (embryonic stage 8, RNA in situ); (embryonic stage 10, RNA in situ); 4 more
- CG46280: (embryonic stage 9, RNA in situ); (embryonic stage 8, RNA in situ); 2 more
- r-l: (embryonic stage 11, RNA in situ); (embryonic stage 12, RNA in situ)
- eIF3g1: (embryonic stage 8, RNA in situ); (embryonic stage 11, RNA in situ); 4 more
- Csl4: (embryonic stage 9, RNA in situ); (embryonic stage 12, RNA in situ); 4 more
- Sf3b2: (embryonic stage 10, RNA in situ); (embryonic stage 9, RNA in situ); 2 more
- CG11771: (embryonic stage 11, RNA in situ); (embryonic stage 12, RNA in situ)
- CG10341: (embryonic stage 11, RNA in situ); (embryonic stage 12, RNA in situ)
- CG5346 (uncharacterized protein): (embryonic stage 8, RNA in situ); (embryonic stage 7, RNA in situ); 2 more
- opa: (embryonic stage 8, RNA in situ); (embryonic stage 7, RNA in situ)
- Tailor: (embryonic stage 9, RNA in situ); (embryonic stage 10, RNA in situ); 4 more
- Hacd2: (embryonic stage 7, RNA in situ); (embryonic stage 8, RNA in situ)
- l(1)G0320: (embryonic stage 9, RNA in situ); (embryonic stage 10, RNA in situ)
- ATPsyndelta: (embryonic stage 12, RNA in situ); (embryonic stage 11, RNA in situ)
- CG3808: (embryonic stage 11, RNA in situ); (embryonic stage 12, RNA in situ)
- CG33217: (embryonic stage 11, RNA in situ); (embryonic stage 12, RNA in situ)
- Cys: (embryonic stage 9, RNA in situ); (embryonic stage 7, RNA in situ); 2 more
- PolQ: (embryonic stage 8, RNA in situ); (embryonic stage 7, RNA in situ); 4 more
- lolal: (embryonic stage 12, RNA in situ); (embryonic stage 7, RNA in situ); 2 more
- Idgf6: (embryonic stage 9, RNA in situ); (embryonic stage 12, RNA in situ); 2 more
- Cnb: (embryonic stage 7, RNA in situ); (embryonic stage 12, RNA in situ); 4 more
- Paics: (embryonic stage 12, RNA in situ); (embryonic stage 11, RNA in situ)
- term: (embryonic stage 8, RNA in situ); (embryonic stage 7, RNA in situ)
- Mcm2: (embryonic stage 8, RNA in situ); (embryonic stage 10, RNA in situ); 2 more
- Dfd: (embryonic stage 7, RNA in situ); (embryonic stage 8, RNA in situ); 2 more
- Atac2: (embryonic stage 10, RNA in situ); (embryonic stage 9, RNA in situ)
- Bub3: (embryonic stage 9, RNA in situ); (embryonic stage 8, RNA in situ); 2 more
- Ir93a: (embryonic stage 12, RNA in situ); (embryonic stage 11, RNA in situ)
- SCOT: (embryonic stage 7, RNA in situ); (embryonic stage 12, RNA in situ); 2 more
- tipE: (embryonic stage 11, RNA in situ); (embryonic stage 12, RNA in situ)
- Arp2 (Actin-related protein 2): (embryonic stage 10, RNA in situ); (embryonic stage 8, RNA in situ); 2 more
- rst: (embryonic stage 11, RNA in situ); (embryonic stage 12, RNA in situ)
- Noc1: (embryonic stage 12, RNA in situ); (embryonic stage 11, RNA in situ)

Further genes annotated to more specific terms (133):
14-3-3zeta, Act57B, AhcyL2, Alk, Antp, ap, AP-2alpha, apt, Apt1, asp, bab2, bero, by, byn, C15, C3G, Cap-D2, cdi, Ced-12, CG4829, CG5080, CHES-1-like, cnn, comm, Con,
Crk, dap, DIP2, disco, dmGlut, Doa, Doc1, Doc3, dpp, Dys, dysf, esg, eve, Fas3, fax, fd96Ca, frac, fz2, fz3, Galphao, gbb, GILT3, GLaz, GluRIIA, H2.0,
hbs, HnRNP-K, hry, if, InR, Itpr, jeb, jumu, kirre, l(2)07129, lab, LamC, LanB1, LanB2, lms, mav, Mhc, mid, mir-1, mir-92b, Mkp3, Mlp60A, Mlp84B, mod, mri,
Mtap, mthl1, mthl5, N, nau, Ndg, NdufA3, Nep4, nes, NLaz, nuf, numb, otk, otk2, pan, parvin, pnr, polo, Ptp4E, Pvf2, Rac1, RasGAP1, rho, RhoGEF2, RhoGEF3,
rl, rols, scb, Scr, sd, shn, sim, sing, sli, slou, sls, sns, Src42A, Stat92E, stck, stg, Su(H), Sur, Syn2, tant, Ten-m, Tm2, tok, trol, tup,
vkg, wb, wg, Wnt10, Wnt4, Wnt5, woc, Zasp52
